Organism: Danio rerio
Source: FishEnrichr library Phenotype GeneRIF Predicted zscore
Set type: genes predicted for the term from their co-expression with genes already linked to it

Genes (69):
- acvrl1 (activin A receptor like type 1)
- add3a (adducin 3 (gamma) a)
- agr2 (anterior gradient 2)
- angptl1a (angiopoietin like 1a)
- atp1a1a.5 (ATPase Na+/K+ transporting subunit alpha 1a, tandem duplicate 5)
- atp1b1a (ATPase Na+/K+ transporting subunit beta 1a)
- avpr1ab (arginine vasopressin receptor 1Ab)
- ccdc80 (coiled-coil domain containing 80)
- ccl25b (C-C motif chemokine ligand 25b)
- cisha (cytokine inducible SH2 containing protein a)
- col9a1b (collagen, type IX, alpha 1b)
- creb3l2 (cAMP responsive element binding protein 3 like 2)
- crip2 (cysteine rich protein 2)
- crispld2 (cysteine rich secretory protein LCCL domain containing 2)
- cxcl12a (C-X-C motif chemokine ligand 12a)
- cxcl18b (chemokine (C-X-C motif) ligand 18b)
- cyp26b1 (cytochrome P450 family 26 subfamily B member 1)
- ddc (dopa decarboxylase)
- dhh (desert hedgehog signaling molecule)
- dpt (dermatopontin)
- egfra (epidermal growth factor receptor a (erythroblastic leukemia viral (v-erb-b) oncogene homolog, avian))
- egr1 (early growth response 1)
- fgf23 (fibroblast growth factor 23)
- fosab (Fos proto-oncogene, AP-1 transcription factor subunit b)
- fosl2 (FOS like 2, AP-1 transcription factor subunit)
- foxc1b (forkhead box C1b)
- gadd45ba (growth arrest and DNA damage inducible beta a)
- hnf1ba (HNF1 homeobox Ba)
- ifitm1 (interferon induced transmembrane protein 1)
- il4 (interleukin 4)
- il6st (interleukin 6 cytokine family signal transduce)
- jdp2b (Jun dimerization protein 2b)
- jun (Jun proto-oncogene, AP-1 transcription factor subunit)
- kank2 (KN motif and ankyrin repeat domains 2)
- klf4 (KLF transcription factor 4)
- loxl3b (lysyl oxidase like 3b)
- lrp2a (low density lipoprotein receptor-related protein 2a)
- ltbp3 (latent transforming growth factor beta binding protein 3)
- mgp (matrix Gla protein)
- mkxa (mohawk homeobox a)
- mmp15a (matrix metallopeptidase 15a)
- mmp2 (matrix metallopeptidase 2)
- mvp (major vault protein)
- nocta (nocturnin a)
- nog2 (noggin 2)
- npas4l (neuronal PAS domain protein 4 like)
- nphs1 (NPHS1 adhesion molecule, nephrin)
- ntn1a (netrin 1a)
- pdgfrb (platelet-derived growth factor receptor, beta polypeptide)
- ptges (prostaglandin E synthase)
- scube1 (signal peptide, CUB domain, EGF-like 1)
- sdc4 (syndecan 4)
- shha (sonic hedgehog signaling molecule a)
- slc12a3 (solute carrier family 12 member 3)
- slc26a6l1 (solute carrier family 26 member 6, like 1)
- slc4a2a (solute carrier family 4 member 2a)
- smad9 (SMAD family member 9)
- socs3a (suppressor of cytokine signaling 3a)
- sparc (secreted protein, acidic, cysteine-rich (osteonectin))
- spry4 (sprouty homolog 4 (Drosophila))
- stc1l (stanniocalcin 1, like)
- tbx18 (T-box transcription factor 18)
- tcf21 (transcription factor 21)
- tgfb1a (transforming growth factor, beta 1a)
- timp2a (TIMP metallopeptidase inhibitor 2a)
- tnfrsf1a (tumor necrosis factor receptor superfamily, member 1a)
- vegfd (vascular endothelial growth factor D)
- wt1a (WT1 transcription factor a)
- wt1b (WT1 transcription factor b)

Gene list: blood vessel endothelium
